# Episodic hypokalemia

Organism: Homo sapiens
Source: Human Phenotype Ontology gene annotations

An abnormally decreased potassium concentration in the blood occurring periodically with a return to normal between the episodes.

Genes with this phenotype in their diseases (6):
- ATP1A1 (ATPase Na+/K+ transporting subunit alpha 1): Primary hypomagnesemia-refractory seizures-intellectual disability syndrome (ORPHA:564178, frequent)
- CACNA1S (calcium voltage-gated channel subunit alpha1 S): Hypokalemic periodic paralysis (ORPHA:681, obligate); Thyrotoxic periodic paralysis (ORPHA:79102, obligate)
- GABRA3 (gamma-aminobutyric acid type A receptor subunit alpha3): Thyrotoxic periodic paralysis (ORPHA:79102, obligate)
- KCNE3 (potassium voltage-gated channel subfamily E regulatory subunit 3): Hypokalemic periodic paralysis (ORPHA:681, obligate)
- KCNJ18 (potassium inwardly rectifying channel subfamily J member 18): Thyrotoxic periodic paralysis (ORPHA:79102, obligate)
- SCN4A (sodium voltage-gated channel alpha subunit 4): Hypokalemic periodic paralysis (ORPHA:681, obligate)

Identifier: HP:0012726
Synonyms: Recurrent low potassium
Parent terms: is a Hypokalemia
